decreased circulating triiodothyronine level
Mus musculus (genes given as human orthologs), Harmonizome dataset MPO Gene-Phenotype Associations

reduced amount of a thyroid hormone present in the blood that regulates growth and development, controls some metabolic processes and body temperature, and negatively regulates secretion of thyrotropin by the pituitary gland (Mammalian Phenotype Ontology, MP_0005479)

Link: http://www.informatics.jax.org/searches/Phat.cgi?id=MP:0005479
Set type: phenotype
Association: gene-phenotype associations from phenotyping studies of knockout mice
Measurement: association by various assays depending on phenotype

Genes (14):
ARRDC3, CRYM, DIO3, EDN2, FRK, GHR, ITPRID2, MED1, NCOR1, PAX8, TG, THRA, TSHR, TTR
